Organism: Homo sapiens
Source: miEAA, NPInter mature

microRNAs (1):
- hsa-miR-324-3p

microRNA set: ZNF615
